Organism: Mus musculus
Source: Mouse Genome Informatics, Mammalian Phenotype annotations of single-gene genotypes

Genes whose perturbation gives this phenotype (3):
- Dhx58 (DExH-box helicase 58): Dhx58<tm1Gnb>/Dhx58<tm1Gnb> PMID:17475874
- Il2 (interleukin 2): Il2<tm1Hor>/Il2<tm1Hor> PMID:7609051
- Rinl (Ras and Rab interactor-like): Rinl<tm1.1Boun>/Rinl<tm1.1Boun> PMID:37703004

Further genes annotated to more specific terms (161):
1700016L21Rik, Ace2, Adar, Alox8, Arhgef2, Atf2, Bpifa1, C3, C4b, Ccl3, Ccr1, Ccr2, Ccr5, Ccr6, Cd14, Cd207, Cd274, Cd4, Cd59a, Cd70, Cd8a, Ceacam1, Cfb, Cgas, Cimap2,
Cpsf6, Cxcr3, Ddx46, Ddx60, Dgkz, Dicer1, Dmd, Dpp4, Ebi3, Egfr, Eif2ak2, Fas, Fasl, Fgl2, Flt3, Gsdmd, Gt(ROSA)26Sor, Havcr2, Hcfc2, Ifi44, Ifih1, Ifit1, Ifit2, Ifitm3, Ifnar1,
Ifnar2, Ifng, Ifngr1, Ifnl3, Ifnlr1, Igdcc4, Igha, Ighm, Ikbke, Il1b, Il34, Il36g, Irf3, Irf4, Irf7, Irf8, Kcnj8, Kctd9, Kdelr1, Klrc1, Kpna4, Ldlrad3, Lrrc55os, Lsm3, Lst1,
Lta, Marchf5, Mavs, Mbp, Mmp9, Muc4, Mxra8, Myd88, mypy, Ncf1, Ncr1, Neurl3, Nfkb1, Nlrp6, Nlrp9b, Nlrx1, Oasl1, Olah, Otud1, Otud3, Otud6a, Padi4, Peli3, Pias1, Pla2g2d,
Plat, Plp1, Ppm1d, Ppp1r14c, Prf1, Psmb9, Ptgdr, Ptx3, Rab27a, Reg3g, Relb, Rigi, Rnaseh2a, Rnasel, Rnf122, Rnf144b, Sarm1, Selenok, Serpinb9, Serpine1, Sertad3, Setd3, Sfn, Sftpa1, Sftpd,
Sh2d1a, Slamf1, Slfn2, Socs1, Socs4, Stat1, Stat2, Sting1, Stx11, Ticam1, Ticam2, Tlr3, Tlr4, Tmem41b, Tmprss2, Tnf, Trafd1, Trim13, Trim29, Trim35, Trim40, Trim41, Trim55, Trim65, Tyk2,
Ube2s, Ubl7, Uggt1, Unc13d, Usp18, Usp21, Wfdc1, Xaf1, Ythdf3, Zc3h7ait, Zup1

Phenotype: abnormal susceptibility to Riboviria infection
any anomaly in the likelihood that an organism will develop ill effects from infection with an RNA virus or viroid or from components of or toxins produced by a an RNA virus or viroid
Identifier: MP:0020912
Synonyms: altered susceptibility to Riboviria infection; altered susceptibility to RNA viroid infection; altered susceptibility to RNA virus infection
Parent terms: is a abnormal susceptibility to viral infection
Child terms with annotated genes: increased susceptibility to Riboviria infection (109); decreased susceptibility to Riboviria infection (62); abnormal susceptibility to Picornaviridae infection (34); abnormal susceptibility to Togaviridae infection (7); abnormal susceptibility to Flaviviridae infection (9); abnormal susceptibility to Orthomyxoviridae infection (45); abnormal susceptibility to Coronaviridae infection (33); abnormal susceptibility to Paramyxoviridae infection (3)
